GO term: protein localization to chromosome
Species: Xenopus laevis
Database: Gene Ontology annotations
Description: Any process in which a protein is transported to, or maintained at, a specific location on a chromosome.
Identifier: GO:0034502
Synonyms: protein localisation to chromosome
Parent terms: is a protein localization to organelle
Child terms with annotated genes: protein localization to chromatin (6); protein localization to chromosome, centromeric region (4); protein localization to condensed chromosome (4); protein localization to site of double-strand break (1)
Aspect: biological process
Evidence codes: ISS sequence or structural similarity

Genes annotated directly (3):
- rpa1.L (replication protein A1 L homeolog): acts upstream of or within, ISS
- rpa2.L (replication protein A2 L homeolog): acts upstream of or within, ISS
- rpa2.S (replication protein A2 S homeolog): acts upstream of or within, ISS

Further genes annotated to more specific terms (11):
spdl1.L, plk1.S, ints8.S, rad21.L, aurkb.L, aurkb.S, nbn.L, spdl1.S, ints6.L, ints6.S, topbp1.L
